Organism: Homo sapiens
Source: Rat Genome Database disease ontology annotations
Further genes annotated only to more specific terms: 442
Evidence codes: EXP inferred from experiment; IAGP association of genotype and phenotype; ISS sequence or structural similarity

Genes annotated directly (11):
- AMACR (alpha-methylacyl-CoA racemase): EXP from CTD PMID:10655068
- DRP2 (dystrophin related protein 2): IAGP from ClinVar PMID:25741868
- EGR2 (early growth response 2): EXP from CTD; IAGP PMID:10369870; IAGP PMID:12970165
- MPZ (myelin protein zero): EXP from CTD
- PMP22 (peripheral myelin protein 22): EXP from CTD PMID:17701891
- PRX (periaxin): EXP from CTD
- RFC1 (replication factor C subunit 1): EXP from CTD PMID:30926972
- SH3TC2 (SH3 domain and tetratricopeptide repeats 2): IAGP from ClinVar PMID:25741868
- SLC12A6 (solute carrier family 12 member 6): ISS from MouseDO
- STMN2 (stathmin 2): ISS from MouseDO
- WNK1 (WNK lysine deficient protein kinase 1): IAGP from ClinVar PMID:25741868

Disease: motor peripheral neuropathy
A neuropathy that is characterized by inflammation or degeneration of the peripheral motor nerves.
Identifier: DOID:2477
Synonyms: hereditary motor and sensory neuropathies; hereditary motor and sensory neuropathy; HMSN; HSMN; HSMN - hereditary sensory and motor neuropathy; neuropathic muscular atrophy
Parent terms: is a neuropathy; is a Nervous System Heredodegenerative Disorders
Child terms with annotated genes: Alstrom syndrome (3); SPOAN syndrome (1); hereditary neuropathy with liability to pressure palsies (2); autosomal recessive sensory neuropathy with spastic paraplegia (1); autosomal dominant distal hereditary motor neuronopathy 7 (1); sensory ataxic neuropathy, dysarthria, and ophthalmoparesis (5); Refsum disease (13); Charcot-Marie-Tooth disease (150); hereditary spastic paraplegia (305); Giant Axonal Neuropathy (2); Hereditary Motor and Sensory Neuropathy, Okinawa Type (1); Slowed Nerve Conduction Velocity, Autosomal Dominant (1); PERIPHERAL MOTOR NEUROPATHY, CHILDHOOD-ONSET, BIOTIN-RESPONSIVE (1)
